Organism: Macaca mulatta
Source: Gene Ontology annotations
Aspect: biological process
Evidence codes: IEA electronic annotation

Genes annotated directly (1):
- VSTM2A (V-set and transmembrane domain containing 2A): involved in, IEA

GO term: positive regulation of white fat cell proliferation
Any process that activates or increases the rate or extent of white fat cell proliferation.
Identifier: GO:0070352
Synonyms: positive regulation of white adipocyte proliferation; positive regulation of white adipose cell proliferation; up regulation of white fat cell proliferation; up-regulation of white fat cell proliferation; upregulation of white fat cell proliferation
Parent terms: is a positive regulation of fat cell proliferation; is a regulation of white fat cell proliferation
Regulates: positively regulates white fat cell proliferation
